# CDK1

Organism: Homo sapiens
Source: Enrichr library BioPlex 2017
Set type: proteins that physically interact with the named protein or belong to its complex
Resource: http://bioplex.hms.harvard.edu/

Genes (22):
- CCDC102B (coiled-coil domain containing 102B)
- CCNA2 (cyclin A2)
- CCNB1 (cyclin B1)
- CCNB2 (cyclin B2)
- CCND1 (cyclin D1)
- CCND3 (cyclin D3)
- CDC20 (cell division cycle 20)
- CDK17 (cyclin dependent kinase 17)
- CDK2 (cyclin dependent kinase 2)
- CDK3 (cyclin dependent kinase 3)
- CDKN1A (cyclin dependent kinase inhibitor 1A)
- CDKN1B (cyclin dependent kinase inhibitor 1B)
- CDKN1C (cyclin dependent kinase inhibitor 1C)
- CDT1 (chromatin licensing and DNA replication factor 1)
- CILK1 (ciliogenesis associated kinase 1)
- CKS1B (CDC28 protein kinase regulatory subunit 1B)
- CKS2 (CDC28 protein kinase regulatory subunit 2)
- FZR1 (fizzy and cell division cycle 20 related 1)
- GMNN (geminin DNA replication inhibitor)
- IKZF5 (IKAROS family zinc finger 5)
- PKMYT1 (protein kinase, membrane associated tyrosine/threonine 1)
- SKP2 (S-phase kinase associated protein 2)
